MYCBP2
Homo sapiens, Enrichr library BioPlex 2017

Set type: proteins that physically interact with the named protein or belong to its complex
Resource: http://bioplex.hms.harvard.edu/

Genes (20):
FBXW7 CLEC11A CRIPTO GUCY1B1 TXNIP DOCK5 CDH19 DRC2 SESN3 MYLIP CETN1 STAT2 GDF10 ACP7 LGALS3BP PGBD1 PCDHA3 CTNNA3 PDGFB SKAP1
